# cellular response to heparin

Organism: Homo sapiens
Source: Gene Ontology annotations
Aspect: biological process
Evidence codes: IDA direct assay; IEA electronic annotation; ISS sequence or structural similarity

Any process that results in a change in state or activity of a cell (in terms of movement, secretion, enzyme production, gene expression, etc.) as a result of a heparin stimulus.

Genes annotated directly (3):
- SOX9 (SRY-box transcription factor 9): involved in, IEA; ISS PMID:21512138
- SLIT2 (slit guidance ligand 2): involved in, IDA PMID:17062560
- EGR1 (early growth response 1): involved in, ISS

Identifier: GO:0071504
Parent terms: is a response to heparin; is a cellular response to nitrogen compound; is a cellular response to oxygen-containing compound
